Organism: Homo sapiens
Source: Rat Genome Database disease ontology annotations
Evidence codes: IEP expression pattern; ISO sequence orthology

Genes annotated directly (3):
- MAVS (mitochondrial antiviral signaling protein): severity, ISO PMID:30460894
- MUC2 (mucin 2, oligomeric mucus/gel-forming): ISO PMID:15882887
- PML (PML nuclear body scaffold): IEP PMID:31677607

Disease: Rotavirus Infections
Infection with any of the rotaviruses. Specific infections include human infantile diarrhea, neonatal calf diarrhea, and epidemic diarrhea of infant mice.
Identifier: DOID:9000645
Synonyms: Rotavirus Infection; Rotavirus infectious disease
Parent terms: is a Reoviridae Infections
